Phenotype: Abnormal multifocal electroretinogram
Species: Homo sapiens
Database: Human Phenotype Ontology gene annotations
Identifier: HP:0030468
Parent terms: is a Abnormal electroretinogram
Child terms with annotated genes: Abnormal central response of multifocal electroretinogram (97)

Genes with this phenotype in their diseases (4):
- TRIM44 (TRIM family member 44): Isolated aniridia (ORPHA:250923, frequent)
- PAX6 (paired box 6): Isolated aniridia (ORPHA:250923, frequent)
- RP1L1 (RP1 like 1): occult macular dystrophy (OMIM:613587)
- FOXC1 (forkhead box C1): Isolated aniridia (ORPHA:250923, frequent)

Further genes annotated to more specific terms (96):
TOPORS, TUB, OFD1, EYS, LRAT, TULP1, ARL3, RBP3, ZNF513, RNU6-9, RDH12, SLC7A14, CFAP20, IMPG2, PCARE, AHI1, BBS2, RNU6-2, IDH3A, ARL2BP, MAK, RHO, DHDDS, SCAPER, PRCD,
NEK2, PDE6G, DHX38, REEP6, BEST1, CFAP418, RLBP1, TMEM216, SNRNP200, RNU6-8, IDH3B, CRB1, RNU6-1, PRPF3, RP1, TTC8, RPE65, NRL, HKDC1, PRPH2, CDHR1, SEMA4A, RNU4-2, PDE6A, SPATA7,
IMPDH1, RPGR, FSD1L, IFT140, CNGA1, NR2E3, ARL6, RGR, SAG, FAM161A, RP9, MERTK, PRPF6, GUCA1B, POMGNT1, IMPG1, SAXO6, ROM1, CA4, PRPF8, ZNF408, CRX, IFT172, ARHGEF18, RP2,
IFT43, CLRN1, PRPF4, PDE6B, HGSNAT, COQ8B, FSCN2, AHR, KIZ, CERKL, USH2A, AGBL5, KIAA1549, CNGB1, PRPF31, KLHL7, ABCA4, CC2D2A, BBS1, PROM1, IFT88
